eye morphogenesis
Canis lupus familiaris, Gene Ontology annotations

The process in which the anatomical structures of the eye are generated and organized.

Identifier: GO:0048592
Parent terms: is a sensory organ morphogenesis; part of eye development
Child terms with annotated genes: eye photoreceptor cell differentiation (16); embryonic eye morphogenesis (14); post-embryonic eye morphogenesis (2); camera-type eye morphogenesis (40)
Aspect: biological process
Evidence codes: IEA electronic annotation

Genes annotated directly (1):
- NIPBL (NIPBL cohesin loading factor): involved in, IEA

Further genes annotated to more specific terms (47):
- CALB1 (calbindin 1)
- SOX12 (SRY-box transcription factor 12)
- DZANK1 (double zinc ribbon and ankyrin repeat domains 1)
- SIX3 (SIX homeobox 3)
- PROX1 (prospero homeobox 1)
- POC5 (POC5 centriolar protein)
- MFAP5 (microfibril associated protein 5)
- RPGRIP1 (RPGR interacting protein 1)
- RP1 (RP1 axonemal microtubule associated)
- RPGRIP1L (RPGRIP1 like)
- THY1 (Thy-1 cell surface antigen)
- USH1C (USH1 protein network component harmonin)
- SOX11 (SRY-box transcription factor 11)
- NRL (neural retina leucine zipper)
- PROM1 (prominin 1)
- LCTL (lactase like)
- IFT122 (intraflagellar transport 122)
- TBX2 (T-box transcription factor 2)
- SOX4 (SRY-box transcription factor 4)
- ZHX2 (zinc fingers and homeoboxes 2)
- ATF4 (activating transcription factor 4)
- FOXE3 (forkhead box E3)
- TH (tyrosine hydroxylase)
- PHACTR4 (phosphatase and actin regulator 4)
- SOX9 (SRY-box transcription factor 9)
- RDH13 (retinol dehydrogenase 13)
- SAMD7 (sterile alpha motif domain containing 7)
- HIPK2 (homeodomain interacting protein kinase 2)
- TWIST1 (twist family bHLH transcription factor 1)
- FZD5 (frizzled class receptor 5)
- TENM3 (teneurin transmembrane protein 3)
- RS1 (retinoschisin 1)
- SDK2 (sidekick cell adhesion molecule 2)
- STRA6 (signaling receptor and transporter of retinol STRA6)
- C12orf57
- RPGR (retinitis pigmentosa GTPase regulator)
- TFAP2B (transcription factor AP-2 beta)
- CRB1 (crumbs cell polarity complex component 1)
- FBN2 (fibrillin 2)
- CRB2 (crumbs cell polarity complex component 2)
- EPHA2 (EPH receptor A2)
- MFAP2 (microfibril associated protein 2)
- PTF1A (pancreas associated transcription factor 1a)
- TDRD7 (tudor domain containing 7)
- FBN1 (fibrillin 1)
- LRP5 (LDL receptor related protein 5)
- LHX1 (LIM homeobox 1)
